# PMC6441003 F7

Organism: Homo sapiens
Source: Enrichr library PFOCR Pathways 2023
Set type: genes read from a pathway figure of a published paper
Resource: https://pfocr.wikipathways.org/

Genes (10):
DUSP1, FOS, FOXO3, IL1A, IL21, IL6, JUNB, RHEB, TSC1, TSC2

Study: PMC6441003
